Relations of Homo sapiens FBXL19 in curated interaction databases, through Pathway Commons

FBXL19 interacts with ABI1 (IntAct/BioGRID) [PMID 32296183]; ABI2 (IntAct/BioGRID) [PMID 32296183]; ANO4 (BioGRID) [PMID 33961781]; ATE1 (BioGRID) [PMID 33961781]; ATP5IF1 (IntAct/BioGRID) [PMID 24981860]; CASK (BioGRID) [PMID 33961781]; CBFA2T2 (IntAct/BioGRID) [PMID 20211142]; CCNC (BioGRID) [PMID 33961781]; CDK19 (BioGRID) [PMID 33961781]; CDK8 (BioGRID) [PMID 33961781]; CDK9 (BioGRID) [PMID 28453857]; COL11A1 (BioGRID) [PMID 22660580]; COX7A2 (IntAct/BioGRID) [PMID 24981860]; CREBBP (BioGRID) [PMID 28611184]; CTBP1 (IntAct/BioGRID) [PMID 24981860]; CTDSPL2 (IntAct/BioGRID) [PMID 26496610]; CUL1 (IntAct/BioGRID) [PMID 22660580, 29103612]; CUL3 (BioGRID) [PMID 35563538]; DCAF10 (BioGRID) [PMID 33961781]; DCAF7 (BioGRID) [PMID 33961781]; DENND2D (IntAct/BioGRID) [PMID 26186194, 28514442, 33961781]; DGAT2L6 (IntAct/BioGRID) [PMID 32296183]; DHRS2 (IntAct/BioGRID) [PMID 30021884]; ECI1 (IntAct/BioGRID) [PMID 24981860]; EFHC2 (IntAct/BioGRID) [PMID 32296183].
FBXL19 interacts with EPS15P1 (BioGRID) [PMID 24035498]; FGD1 (IntAct/BioGRID) [PMID 26496610]; FTL (BioGRID) [PMID 33961781]; GGH (IntAct/BioGRID) [PMID 30021884]; GRTP1 (BioGRID) [PMID 33961781]; GSTP1 (IntAct/BioGRID) [PMID 24981860]; HELZ (IntAct/BioGRID) [PMID 27173435]; HNRNPH1 (BioGRID) [PMID 26760575]; HSPE1 (IntAct/BioGRID) [PMID 24981860]; INPP5K (BioGRID) [PMID 33961781]; ITSN2 (BioGRID) [PMID 33961781]; KCNE3 (BioGRID) [PMID 33961781]; LIN7A (BioGRID) [PMID 33961781]; MARF1 (IntAct/BioGRID) [PMID 27173435]; MCCC1 (IntAct/BioGRID) [PMID 24981860]; MCCC2 (IntAct/BioGRID) [PMID 24981860]; MED1 (BioGRID) [PMID 33961781]; MED10 (BioGRID) [PMID 33961781]; MED11 (BioGRID) [PMID 33961781]; MED12 (BioGRID) [PMID 33961781]; MED13 (BioGRID) [PMID 33961781]; MED13L (BioGRID) [PMID 33961781]; MED14 (BioGRID) [PMID 33961781]; MED15 (BioGRID) [PMID 33961781]; MED16 (BioGRID) [PMID 33961781].
FBXL19 interacts with MED17 (BioGRID) [PMID 33961781]; MED19 (BioGRID) [PMID 33961781, 35271311]; MED20 (BioGRID) [PMID 33961781]; MED21 (IntAct/BioGRID) [PMID 28514442, 33961781]; MED23 (BioGRID) [PMID 33961781]; MED24 (BioGRID) [PMID 33961781]; MED27 (BioGRID) [PMID 33961781]; MED28 (BioGRID) [PMID 33961781]; MED29 (BioGRID) [PMID 33961781, 35271311]; MED30 (BioGRID) [PMID 33961781]; MED31 (BioGRID) [PMID 33961781]; MED4 (BioGRID) [PMID 33961781]; MED6 (BioGRID) [PMID 33961781]; MED8 (BioGRID) [PMID 33961781]; NCK2 (IntAct/BioGRID) [PMID 32296183]; NOL11 (BioGRID) [PMID 33961781]; NSMAF (IntAct/BioGRID) [PMID 26496610]; PITRM1 (BioGRID) [PMID 33961781]; PLCD3 (BioGRID) [PMID 33961781]; PLCD4 (BioGRID) [PMID 33961781]; PPIB (IntAct/BioGRID) [PMID 24981860]; PSME3 (IntAct/BioGRID) [PMID 24981860, 26186194, 28514442, 32296183, 33961781, 35271311]; PSME3IP1 (BioGRID) [PMID 33961781]; RAB8A (IntAct/BioGRID) [PMID 24981860]; RAC3 (BioGRID) [PMID 24684802].
FBXL19 interacts with RBX1 (IntAct) [PMID 22660580]; RIGI (BioGRID) [PMID 32513696]; RNF20 (BioGRID) [PMID 28453857]; RNF40 (BioGRID) [PMID 28453857]; RPL22 (IntAct/BioGRID) [PMID 24981860]; RPL35A (IntAct/BioGRID) [PMID 24981860]; RPRM (IntAct/BioGRID) [PMID 32296183]; RPS11 (BioGRID) [PMID 35271311]; S100A7 (IntAct/BioGRID) [PMID 24981860]; S100A9 (IntAct/BioGRID) [PMID 24981860]; SEL1L3 (BioGRID) [PMID 33961781]; SKP1 (IntAct/BioGRID) [PMID 22660580, 24981860, 27705803, 28614300, 33961781]; SLC31A1 (BioGRID) [PMID 33961781]; SORBS3 (IntAct/BioGRID) [PMID 32296183]; SORT1 (IntAct/BioGRID) [PMID 26496610]; STRADA (BioGRID) [PMID 24035498]; SUGT1 (IntAct) [PMID 25036637]; TMEM239 (IntAct/BioGRID) [PMID 32296183]; TOMM22 (IntAct/BioGRID) [PMID 24981860]; TOP3B (BioGRID) [PMID 35748872]; TRIM27 (IntAct/BioGRID) [PMID 20211142]; TRIM29 (IntAct/BioGRID) [PMID 20211142]; TUSC2 (BioGRID) [PMID 33961781]; UBA1 (IntAct) [PMID 22660580]; UBE2D1 (IntAct) [PMID 22660580].
FBXL19 interacts with UBE2G1 (IntAct) [PMID 22660580]; UTP4 (BioGRID) [PMID 33961781]; VANGL1 (BioGRID) [PMID 33961781]; VCP (BioGRID) [PMID 32002125]; WDR44 (BioGRID) [PMID 24035498].
FBXL19 is in a complex with CUL1 (IntAct) [PMID 11961546, 14681455, 15520277, 33234069, 34445249]; RBX1 (IntAct) [PMID 11961546, 14681455, 15520277, 33234069, 34445249]; SKP1 (IntAct) [PMID 11961546, 14681455, 15520277, 33234069, 34445249].